Organism: Mus musculus
Source: Gene Ontology annotations
Aspect: cellular component
Evidence codes: IDA direct assay

Genes annotated directly (1):
- Dynll2 (dynein light chain LC8-type 2): part of, IDA PMID:14561217

GO term: myosin V complex
A myosin complex containing a dimer of class V myosin heavy chains and associated light chains; involved in intracellular transport. Myosin V is a dimeric molecule consisting of conserved motor domains followed by 6 IQ motifs which bind specific light chains and calmodulin. The tail domain is important for cellular localization and cargo binding and can be divided into an alpha-helical coiled coil region and a C-terminal globular region.
Identifier: GO:0031475
Parent terms: is a unconventional myosin complex
